L-tyrosine transmembrane transporter activity
Homo sapiens, Gene Ontology annotations

Enables the transfer of L-tyrosine from one side of a membrane to the other. L-tyrosine is 2-amino-3-(4-hydroxyphenyl)propanoic acid.

Identifier: GO:0005302
Synonyms: L-tyrosine permease activity
Parent terms: is a aromatic amino acid transmembrane transporter activity; is a L-amino acid transmembrane transporter activity
Aspect: molecular function
Evidence codes: IDA direct assay; IEA electronic annotation

Genes annotated directly (1):
- SLC16A10 (solute carrier family 16 member 10): enables, IDA PMID:11827462; IEA
